GO term: PLC activating G protein-coupled glutamate receptor activity
Species: Mus musculus
Database: Gene Ontology annotations
Description: A G protein-coupled receptor that binds glutamate and is linked to the inositol 1,4,5-trisphosphate/calcium signaling system.
Identifier: GO:0001639
Synonyms: phospholipase C activating metabotropic glutamate receptor activity; PLC activating G-protein coupled glutamate receptor activity; PLC activating metabotropic glutamate receptor activity
Parent terms: is a G protein-coupled glutamate receptor activity
Aspect: molecular function
Evidence codes: IEA electronic annotation; TAS traceable author statement

Genes annotated directly (2):
- Grm1 (glutamate receptor, metabotropic 1): enables, TAS PMID:9185557; IEA
- Grm5 (glutamate receptor, metabotropic 5): enables, TAS PMID:9185557; IEA
